# ureteric bud development (GO:0001657)

Organism: Homo sapiens
Source: miEAA, GO Annotations indirect mature

microRNAs (329):
hsa-miR-193b-3p, hsa-miR-4445-3p, hsa-miR-4446-5p, hsa-miR-6835-3p, hsa-miR-195-5p, hsa-miR-324-3p, hsa-miR-526b-3p, hsa-miR-125a-5p, hsa-miR-185-5p, hsa-miR-122b-3p, hsa-miR-181a-5p, hsa-miR-6856-5p, hsa-miR-192-3p, hsa-miR-4530, hsa-miR-548at-5p, hsa-miR-5088-5p, hsa-miR-374c-3p, hsa-miR-7112-3p, hsa-miR-4269, hsa-miR-4477a, hsa-miR-500a-5p, hsa-miR-4464, hsa-miR-193b-5p, hsa-miR-6766-3p, hsa-miR-7156-5p,
hsa-miR-223-5p, hsa-miR-3136-5p, hsa-miR-519d-3p, hsa-miR-877-3p, hsa-miR-561-3p, hsa-miR-1256, hsa-miR-766-3p, hsa-miR-372-5p, hsa-miR-605-5p, hsa-miR-513a-3p, hsa-miR-4796-3p, hsa-miR-320a-3p, hsa-miR-6827-3p, hsa-miR-4692, hsa-miR-1827, hsa-miR-33a-5p, hsa-miR-6758-5p, hsa-miR-887-5p, hsa-miR-1323, hsa-miR-6849-3p, hsa-miR-765, hsa-miR-21-3p, hsa-miR-21-5p, hsa-miR-4700-5p, hsa-miR-3122,
hsa-miR-3609, hsa-miR-6715b-5p, hsa-miR-940, hsa-miR-200c-3p, hsa-miR-1-3p, hsa-miR-548z, hsa-miR-6855-3p, hsa-miR-4721, hsa-miR-4779, hsa-miR-548ap-3p, hsa-miR-5047, hsa-miR-485-5p, hsa-miR-374b-5p, hsa-miR-6734-3p, hsa-miR-542-3p, hsa-miR-4772-3p, hsa-miR-939-3p, hsa-miR-4732-3p, hsa-miR-215-5p, hsa-miR-125b-5p, hsa-miR-548al, hsa-miR-8059, hsa-miR-342-3p, hsa-miR-7159-3p, hsa-miR-670-5p,
hsa-miR-552-5p, hsa-miR-629-5p, hsa-miR-6884-5p, hsa-miR-6777-3p, hsa-miR-4766-5p, hsa-miR-508-5p, hsa-miR-4514, hsa-miR-607, hsa-miR-200a-3p, hsa-miR-501-5p, hsa-miR-4659a-5p, hsa-miR-181a-2-3p, hsa-miR-325, hsa-miR-503-5p, hsa-miR-133b, hsa-miR-6809-5p, hsa-miR-4782-3p, hsa-miR-6739-3p, hsa-miR-6860, hsa-miR-6817-3p, hsa-miR-4711-5p, hsa-miR-1292-3p, hsa-miR-6740-3p, hsa-miR-646, hsa-let-7e-5p,
hsa-miR-548aa, hsa-miR-5590-5p, hsa-miR-6844, hsa-miR-4790-3p, hsa-miR-548b-3p, hsa-miR-622, hsa-miR-2117, hsa-miR-7107-5p, hsa-miR-3175, hsa-miR-374b-3p, hsa-miR-1250-3p, hsa-miR-3940-5p, hsa-miR-129-5p, hsa-miR-6715b-3p, hsa-miR-6839-3p, hsa-miR-200a-5p, hsa-miR-4731-3p, hsa-miR-495-3p, hsa-miR-15a-5p, hsa-miR-5006-3p, hsa-miR-19b-1-5p, hsa-miR-218-5p, hsa-miR-6890-3p, hsa-miR-6836-5p, hsa-miR-192-5p,
hsa-miR-8485, hsa-miR-138-5p, hsa-miR-4319, hsa-miR-338-3p, hsa-miR-196a-3p, hsa-let-7b-5p, hsa-miR-6510-5p, hsa-miR-494-3p, hsa-miR-4439, hsa-miR-371b-5p, hsa-miR-374a-5p, hsa-miR-612, hsa-miR-3685, hsa-miR-106a-5p, hsa-miR-3156-3p, hsa-miR-4755-3p, hsa-miR-211-5p, hsa-miR-548d-3p, hsa-miR-6132, hsa-miR-139-3p, hsa-miR-4471, hsa-miR-7156-3p, hsa-miR-301a-5p, hsa-miR-141-3p, hsa-miR-34a-5p,
hsa-miR-32-3p, hsa-miR-639, hsa-miR-661, hsa-miR-3187-5p, hsa-miR-483-5p, hsa-miR-492, hsa-miR-3929, hsa-miR-3921, hsa-miR-548bb-3p, hsa-miR-6832-3p, hsa-miR-4524b-5p, hsa-miR-302b-5p, hsa-miR-4667-5p, hsa-miR-8084, hsa-miR-6808-5p, hsa-miR-10b-3p, hsa-miR-4695-3p, hsa-miR-6857-3p, hsa-miR-4649-3p, hsa-miR-6830-5p, hsa-miR-6892-3p, hsa-miR-642a-5p, hsa-miR-513c-3p, hsa-miR-450a-1-3p, hsa-miR-30b-5p,
hsa-miR-107, hsa-miR-451a, hsa-miR-6720-5p, hsa-miR-2467-3p, hsa-miR-342-5p, hsa-miR-5007-3p, hsa-miR-6735-3p, hsa-miR-548h-3p, hsa-miR-4279, hsa-miR-326, hsa-miR-3613-3p, hsa-miR-203a-3p, hsa-miR-302c-5p, hsa-miR-532-3p, hsa-miR-4748, hsa-miR-7106-5p, hsa-miR-6516-5p, hsa-miR-302d-5p, hsa-miR-22-3p, hsa-let-7i-5p, hsa-miR-5003-5p, hsa-miR-4273, hsa-miR-6728-3p, hsa-miR-3913-5p, hsa-miR-125a-3p,
hsa-miR-552-3p, hsa-miR-145-5p, hsa-miR-4513, hsa-miR-8089, hsa-miR-6513-5p, hsa-miR-24-3p, hsa-miR-4433b-5p, hsa-miR-877-5p, hsa-miR-93-5p, hsa-miR-329-5p, hsa-miR-33b-5p, hsa-miR-2276-5p, hsa-miR-301b-5p, hsa-miR-345-3p, hsa-miR-362-5p, hsa-miR-4668-3p, hsa-miR-1304-3p, hsa-miR-6512-3p, hsa-miR-637, hsa-miR-3153, hsa-miR-212-3p, hsa-miR-6895-5p, hsa-miR-200b-5p, hsa-miR-15b-5p, hsa-miR-1208,
hsa-miR-7110-3p, hsa-miR-4677-5p, hsa-miR-1285-3p, hsa-miR-4482-3p, hsa-miR-330-3p, hsa-miR-4755-5p, hsa-miR-106a-3p, hsa-miR-371a-5p, hsa-miR-20b-5p, hsa-miR-511-5p, hsa-miR-891b, hsa-miR-4776-3p, hsa-miR-548ac, hsa-miR-155-3p, hsa-miR-7703, hsa-miR-7155-5p, hsa-miR-106b-5p, hsa-miR-6733-5p, hsa-miR-4742-5p, hsa-miR-4659b-5p, hsa-miR-500b-3p, hsa-miR-4289, hsa-miR-5689, hsa-miR-425-5p, hsa-miR-4310,
hsa-miR-5189-5p, hsa-miR-665, hsa-miR-510-3p, hsa-miR-4646-3p, hsa-miR-3185, hsa-miR-4507, hsa-miR-5006-5p, hsa-miR-5688, hsa-miR-324-5p, hsa-miR-330-5p, hsa-miR-497-5p, hsa-miR-4301, hsa-miR-7157-5p, hsa-miR-548ah-5p, hsa-miR-6740-5p, hsa-miR-219a-5p, hsa-miR-505-3p, hsa-miR-943, hsa-miR-1234-3p, hsa-miR-4284, hsa-miR-1301-3p, hsa-miR-3170, hsa-miR-548t-3p, hsa-miR-3667-3p, hsa-miR-204-5p,
hsa-miR-17-5p, hsa-miR-31-5p, hsa-miR-4722-5p, hsa-miR-514a-3p, hsa-miR-4524a-5p, hsa-miR-6783-5p, hsa-miR-605-3p, hsa-miR-1292-5p, hsa-miR-6838-5p, hsa-miR-1236-3p, hsa-miR-7152-5p, hsa-miR-600, hsa-miR-548e-5p, hsa-miR-3923, hsa-miR-514b-3p, hsa-miR-193a-5p, hsa-miR-20a-3p, hsa-miR-424-5p, hsa-miR-6873-3p, hsa-miR-6855-5p, hsa-miR-4637, hsa-miR-548o-3p, hsa-miR-137-3p, hsa-miR-6893-5p, hsa-miR-4661-3p,
hsa-miR-4478, hsa-miR-580-5p, hsa-miR-423-5p, hsa-miR-616-5p, hsa-miR-373-5p, hsa-miR-6739-5p, hsa-miR-103a-3p, hsa-miR-378a-3p, hsa-miR-3606-3p, hsa-miR-548c-3p, hsa-miR-186-5p, hsa-miR-3611, hsa-miR-340-3p, hsa-miR-1266-3p, hsa-miR-7160-5p, hsa-miR-26b-5p, hsa-miR-146a-3p, hsa-miR-7151-3p, hsa-miR-4793-3p, hsa-miR-623, hsa-miR-498-5p, hsa-miR-6758-3p, hsa-miR-4801, hsa-miR-4252, hsa-miR-4653-5p,
hsa-miR-744-5p, hsa-miR-500b-5p, hsa-miR-16-5p, hsa-miR-20a-5p
